Organism: Saccharomyces cerevisiae S288C
Source: Gene Ontology annotations
Aspect: molecular function
Evidence codes: IBA biological aspect of ancestor; IDA direct assay; IEA electronic annotation; IMP mutant phenotype; RCA reviewed computational analysis

Genes annotated directly (1):
- GLN1 (glutamate--ammonia ligase): enables, IMP PMID:1347768; IDA PMID:4156034; IEA; IBA; 2 more

GO term: glutamine synthetase activity
Catalysis of the reaction: ATP + L-glutamate + NH4+ = ADP + H+ + L-glutamine + phosphate.
Identifier: GO:0004356
Synonyms: glutamate-ammonia ligase activity
Parent terms: is a ammonia ligase activity
